# phospholipase C-activating angiotensin-activated signaling pathway

Organism: Mus musculus
Source: Gene Ontology annotations
Aspect: biological process
Evidence codes: IEA electronic annotation; ISO sequence orthology

A phospholipase C-activating G protein-coupled receptor signaling pathway initiated by angiotensin binding to its receptor on the surface of a target cell, and ending with the regulation of a downstream cellular process, e.g. transcription.

Genes annotated directly (4):
- Agtr1a (angiotensin II receptor, type 1a): involved in, ISO
- Actn2 (actinin alpha 2): involved in, IEA; ISO
- Mas1 (MAS1 proto-oncogene, G protein-coupled receptor): involved in, ISO
- Agtr1b (angiotensin II receptor, type 1b): involved in, ISO

Identifier: GO:0086097
Synonyms: angiotensin-mediated signaling pathway via activation of phospholipase C; Gq-coupled angiotensin receptor signaling pathway; phospholipase C-activating angiotensin receptor signaling pathway; PLC-activating angiotensin receptor signaling pathway
Parent terms: is a phospholipase C-activating G protein-coupled receptor signaling pathway; is a angiotensin-activated signaling pathway
